Organism: Homo sapiens
Source: Human Phenotype Ontology gene annotations

Genes with this phenotype in their diseases (11):
- ALX4 (ALX homeobox 4): frontonasal dysplasia with alopecia and genital anomaly (OMIM:613451, occasional)
- AP1B1 (adaptor related protein complex 1 subunit beta 1): ichthyosiform erythroderma, corneal involvement, and hearing loss (OMIM:242150)
- ERCC4 (ERCC excision repair 4, endonuclease catalytic subunit): Cockayne syndrome type 1 (ORPHA:90321, frequent)
- ERCC6 (ERCC excision repair 6, chromatin remodeling factor): Cockayne syndrome type 2 (OMIM:133540); Cockayne syndrome type 1 (ORPHA:90321, frequent)
- ERCC8 (ERCC excision repair 8, CSA ubiquitin ligase complex subunit): Cockayne syndrome type 1 (OMIM:216400); Cockayne syndrome type 1 (ORPHA:90321, frequent)
- FOXL2 (forkhead box L2): Blepharophimosis-ptosis-epicanthus inversus syndrome plus (ORPHA:572333, frequent)
- LIFR (LIF receptor subunit alpha): Stüve-Wiedemann syndrome 1 (OMIM:601559, 8/12)
- MAPT (microtubule associated protein tau): Classic progressive supranuclear palsy syndrome (ORPHA:240071, frequent)
- NGLY1 (N-glycanase 1): Alacrimia-choreoathetosis-liver dysfunction syndrome (ORPHA:404454, frequent)
- PRDM12 (PR/SET domain 12): congenital insensitivity to pain-hypohidrosis syndrome (OMIM:616488, 9/19)
- SOX10 (SRY-box transcription factor 10): Peripheral demyelinating neuropathy-central dysmyelinating leukodystrophy-Waardenburg syndrome-Hirschsprung disease (ORPHA:163746, frequent); PCWH syndrome (OMIM:609136, 2/3)

Further genes annotated to more specific terms (17):
- AAAS (aladin WD repeat nucleoporin)
- CLDN10 (claudin 10)
- DST (dystonin)
- ELP1 (elongator acetyltransferase complex subunit 1)
- FGF10 (fibroblast growth factor 10)
- FGFR2 (fibroblast growth factor receptor 2)
- FGFR3 (fibroblast growth factor receptor 3)
- GMPPA (GDP-mannose pyrophosphorylase A)
- MADD (MAP kinase activating death domain)
- MRAP (melanocortin 2 receptor accessory protein)
- NDC1 (NDC1 transmembrane nucleoporin)
- PAX1 (paired box 1)
- PIGQ (phosphatidylinositol glycan anchor biosynthesis class Q)
- SETBP1 (SET binding protein 1)
- SLC12A2 (solute carrier family 12 member 2)
- TP63 (tumor protein p63)
- TRAPPC11 (trafficking protein particle complex subunit 11)

Phenotype: Decreased lacrimation
Abnormally decreased lacrimation, that is, reduced tear production.
Identifier: HP:0000633
Synonyms: Decreased tear secretion; Hypolacrimia
Parent terms: is a Lacrimation abnormality
Child terms with annotated genes: Alacrima (19)
